Organism: Xenopus laevis
Source: Alliance of Genome Resources disease annotations
Evidence codes: IEA electronic annotation

Associated genes (2):
- hcn2.L (hyperpolarization activated cyclic nucleotide gated potassium channel 2 L homeolog): implicated via orthology, IEA based on HCN2 (Hsa)
- hcn2.S (hyperpolarization activated cyclic nucleotide gated potassium channel 2 S homeolog): implicated via orthology, IEA based on HCN2 (Hsa)

Disease: familial febrile seizures 2
A familial febrile seizures that has material basis in variation in a region on chromosome 19p13.3.
Identifier: DOID:0111310
Synonyms: familial febrile convulsions 2; FEB2; HCN2-RELATED CONDITION; HCN2 RELATED DISORDER
Parent terms: is a familial febrile seizures
